biological process involved in interaction with symbiont
Mus musculus, Gene Ontology annotations

An interaction between two organisms living together in more or less intimate association. The term symbiont is used for the smaller (macro) of the two members of a symbiosis; the various forms of symbiosis include parasitism, commensalism and mutualism.

Identifier: GO:0051702
Parent terms: is a biological process involved in symbiotic interaction
Aspect: biological process
Evidence codes: IEA electronic annotation; IGI genetic interaction; ISO sequence orthology; ISS sequence or structural similarity

Genes annotated directly (7):
- Hspd1 (heat shock protein 1 (chaperonin)): involved in, IEA; ISO
- Fn1 (fibronectin 1): involved in, IEA; ISO
- Gpx2 (glutathione peroxidase 2): acts upstream of or within, IGI with Gpx1 PMID:12751789; IGI with Gpx2 PMID:12751789 | involved in, IEA
- Ddb1 (damage specific DNA binding protein 1): involved in, IEA; ISO
- Gpx1 (glutathione peroxidase 1): acts upstream of or within, IGI with Gpx1 PMID:12751789; IGI with Gpx2 PMID:12751789 | involved in, IEA
- Plg (plasminogen): involved in, ISO
- Cysrt1 (cysteine rich tail 1): involved in, ISS; IEA; ISO
